# MBD2 (methyl-CpG binding domain protein 2) (part 3 of 3)

Organism: Homo sapiens
Source: GTRD 20.06
Method: at least one ChIP-seq meta-cluster of the factor in the promoter, -1000 to +100 bp from the transcription start site

Bound genes, continued:
NUP88, NUP93, NUP93-DT, NUP98, NUS1, NUTF2, NUTM2B-AS1, NVL, NXF1, NXN, NXNL2, NXT1, NXT2, NYAP1, OARD1, OAT, OAZ3, OBSCN-AS1, OBSL1, OCLN, ODAD2, ODAM, ODC1, ODR4, OGA,
OGDH, OGFOD1, OGFOD3, OIP5-AS1, OLA1, OLIG1, OLMALINC, OMP, ONECUT1, ONECUT2, OOEP, OPA1, OPCML, OPRK1, OR1AB1P, OR7E47P, ORAI3, ORC2, ORC3, ORC6, ORMDL1, ORMDL2, ORMDL3, OS9, OSBP2,
OSBPL11, OSBPL1A, OSBPL3, OSBPL8, OSBPL9, OSCP1, OSER1, OSER1-DT, OSR2, OST4, OTOP1, OTOP3, OTUB1, OTUB2, OTUD4, OTUD5, OTUD6B, OTUD6B-AS1, OTULIN, OTULIN-DT, OTX1, OVCA2, OVOL2, OXLD1, OXNAD1,
OXR1, OXSR1, OXTR, P2RX2, P2RX6, P2RY6, P3H1, P3H2-AS1, P3H3, P4HA2-AS1, P4HB, PA2G4, PABPC1, PABPN1, PACRG, PACSIN2, PACSIN3, PADI2, PAF1, PAFAH1B3, PAFAH2, PAH, PAIP2, PAIP2B, PAK1,
PAK4, PALB2, PALD1, PALM2, PALM2AKAP2, PAM, PAN2, PANK1, PANK2, PANK3, PANK4, PAOX, PAPOLG, PAQR9, PAQR9-AS1, PARAIL, PARD3, PARD6G-AS1, PARG, PARGP1, PARK7, PARN, PARP1, PARP16, PARP3,
PARP4, PARPBP, PARS2, PASK, PATL2, PATZ1, PAX1, PAX2, PAX6, PAX7, PAX9, PAXIP1, PAXIP1-DT, PBRM1, PBX1, PBX4, PC, PCAT7, PCBD2, PCBP1-AS1, PCBP2, PCBP3, PCDH10, PCDH10-DT, PCDH17,
PCDH7, PCDHA11, PCDHAC1, PCDHGA11, PCDHGA8, PCDHGC4, PCED1A, PCED1CP, PCF11, PCGF2, PCGF3, PCGF3-AS1, PCID2, PCIF1, PCLAF, PCM1, PCMTD1, PCNA, PCNP, PCNT, PCNX3, PCOLCE, PCSK4, PCSK6, PCYOX1L,
PCYT1A, PDCD10, PDCD2, PDCD6, PDCD6IPP2, PDCD7, PDCL, PDE2A, PDE4A, PDE4B, PDE4C, PDE4D, PDE6D, PDE8A, PDE9A, PDGFA, PDGFB, PDHA1, PDHB, PDHX, PDIA2, PDIA3, PDIA4, PDIA6, PDIK1L,
PDK2, PDLIM4, PDLIM7, PDP2, PDPK1, PDPR2P, PDXDC1, PDXDC2P, PDXDC2P-NPIPB14P, PDXK, PDXP, PDXP-DT, PDZD7, PDZK1, PEAK1, PEF1, PEG3, PELP1, PELP1-DT, PEMT, PENK, PENK-AS1, PEPD, PER1, PER2,
PERM1, PES1, PET100, PET117, PEX1, PEX12, PEX13, PEX14, PEX26, PEX3, PEX39, PEX5L, PEX6, PEX7, PFDN4, PFDN6, PFKFB3, PFKP, PFN3, PFN4, PGAP2, PGBD4, PGD, PGK1, PGM5P3-AS1,
PGP, PGPEP1L, PGS1, PHACTR3, PHAF1, PHAX, PHB1, PHB2, PHC2, PHETA1, PHETA2, PHF1, PHF12, PHF13, PHF14, PHF19, PHF21A, PHF23, PHF6, PHIP, PHKG2, PHLDA2, PHLDA3, PHLDB1, PHLPP1,
PHOX2A, PHOX2B, PHOX2B-AS1, PHPT1, PHRF1, PHTF2, PHYHIPL, PI4KA, PIAS2, PICART1, PIEZO1, PIEZO2, PIF1, PIGA, PIGG, PIGK, PIGL, PIGN, PIGS, PIGT, PIGU, PIGV, PIGX, PIH1D1, PIK3AP1,
PIK3C2G, PIK3CA, PIK3CA-DT, PIK3IP1, PIK3R1, PIK3R3, PIM1, PIM2, PIM3, PIN1, PIN1-DT, PIN4, PINLYP, PIP4K2B, PIP4P1, PIP5KL1, PIPOX, PISD, PITPNA-AS1, PITPNM1, PITRM1, PITX2, PIWIL1, PIWIL2, PIWIL4,
PIWIL4-AS1, PJA2, PKD1, PKD1-AS1, PKDCC, PKHD1L1, PKIA, PKM, PKN1, PKN2, PKNOX1, PKP3, PKP4, PKP4-AS1, PLA2G15, PLA2G4B, PLA2G4E-AS1, PLA2G6, PLA2G7, PLAA, PLAAT1, PLAAT5, PLAC1, PLAC9, PLAC9P1,
PLAG1, PLAGL2, PLCD1, PLCG1, PLCL1, PLD1, PLD3, PLD4, PLD5, PLEC, PLEKHA8, PLEKHB2, PLEKHG3, PLEKHG5, PLEKHH2, PLEKHH3, PLEKHJ1, PLIN2, PLIN3, PLK1, PLK5, PLP2, PLPBP, PLPP2, PLPP4,
PLPPR3, PLS1, PLTP, PLXDC1, PLXNA4, PLXNB2, PLXNB3, PLXNC1, PMEL, PMF1, PMF1-BGLAP, PML, PMM1, PMPCA, PMS1, PMS2, PMS2P4, PMVK, PNCK, PNKD, PNKP, PNLDC1, PNMA1, PNMA8A, PNMT,
PNN, PNO1, PNP, PNPLA1, PNPLA6, PNPLA8, PNPO, PNRC1, PNRC2, POC5, PODN, PODNL1, POFUT1, POFUT2, POFUT4, POGLUT1, POGLUT2, POGZ, POLB, POLD2, POLD3, POLD4, POLDIP2, POLDIP3, POLE4,
POLG, POLG-DT, POLK, POLM, POLR1A, POLR1B, POLR1C, POLR1G, POLR1H, POLR1HASP, POLR2C, POLR2I, POLR2J4, POLR2K, POLR2L, POLR3A, POLR3B, POLR3C, POLR3D, POLR3E, POLR3F, POLR3K, POLRMT, POM121, POM121C,
POM121L2, POMP, POMT2, PON3, POP1, POPDC1, POPDC1-AS1, POR, POTEA, POTEC, POTEF, POTEH, POU3F1, POU3F3, PPAN, PPAN-P2RY11, PPARA, PPARG, PPATP1, PPCDC, PPDPF, PPFIA1, PPFIA3, PPFIBP1, PPHLN1,
PPIA, PPIB, PPID, PPIH, PPIL2, PPIL3, PPIL4, PPIP5K2, PPM1B, PPM1E, PPM1K, PPM1K-DT, PPM1L, PPM1N, PPOX, PPP1CC, PPP1R10, PPP1R12A, PPP1R12B, PPP1R12C, PPP1R13L, PPP1R15A, PPP1R15B, PPP1R16A, PPP1R16B,
PPP1R1A, PPP1R2, PPP1R21, PPP1R36, PPP1R37, PPP1R3E, PPP1R3F, PPP1R7, PPP1R9B, PPP2R1A, PPP2R2B-IT1, PPP2R2D, PPP2R3B, PPP2R5A, PPP2R5B, PPP2R5C, PPP2R5E, PPP3CA, PPP3CA-DT, PPP3CC, PPP4C, PPP4R3A, PPP4R3B, PPP4R3B-DT, PPP5D1P,
PPP6C, PPP6R1, PPP6R3, PPRC1, PPT2, PPT2-EGFL8, PPWD1, PQBP1, PRAC1, PRAC2, PRADC1, PRANCR, PRC1, PRCC, PRCD, PRCP, PRDM10, PRDM10-DT, PRDM11, PRDM12, PRDM14, PRDM15, PRDM16, PRDM16-DT, PRDM2,
PRDM6-AS1, PRDX1, PRDX2, PREB, PRECSIT, PRELID3A, PREX2, PRKACA, PRKAG2, PRKAR1B, PRKAR1B-AS2, PRKCB, PRKCD, PRKCE, PRKCH, PRKCI, PRKCZ, PRKCZ-AS1, PRKCZ-DT, PRKD2, PRKDC, PRKG1-AS1, PRKG2, PRKN, PRKRA,
PRLR, PRMT1, PRMT2IP, PRMT5, PRMT5-DT, PRMT6, PRMT9, PROC, PROK2, PROM2, PROSER1, PROSER2, PROSER3, PRPF19, PRPF31, PRPF38B, PRPF4, PRPF40A, PRPF40B, PRPF6, PRPF8, PRPH, PRPSAP2, PRR11, PRR13,
PRR14, PRR3, PRR35, PRR5, PRRC2A, PRRC2B, PRRG2, PRRT1, PRRX2-AS1, PRSS21, PRSS22, PRSS27, PRSS30P, PRSS36, PRXL2B, PSAT1, PSCA, PSD4, PSENEN, PSIP1, PSKH1, PSMA1, PSMA2, PSMA3, PSMA3-AS1,
PSMA5, PSMA7, PSMA8, PSMB1, PSMB3, PSMB5, PSMB6, PSMB7, PSMC1, PSMC2, PSMC3, PSMC3IP, PSMD10, PSMD11, PSMD12, PSMD2, PSMD3, PSMD4, PSMD7, PSMD7-DT, PSMD8, PSME1, PSME2, PSME3, PSME3IP1,
PSME4, PSMF1, PSMG2, PSMG4, PSPC1, PSPH, PTBP1, PTBP3, PTCD1, PTCD2, PTCD3, PTCHD1, PTDSS1, PTDSS2, PTEN, PTF1A, PTGDS, PTGER4, PTGFR, PTGIS, PTK2B, PTK7, PTMA, PTMS, PTOV1,
PTOV1-AS1, PTOV1P1, PTP4A1, PTP4A2, PTPA, PTPN1, PTPN11, PTPN12, PTPN18, PTPN2, PTPN21, PTPN23, PTPN23-DT, PTPN5, PTPN9, PTPRA, PTPRF, PTPRH, PTPRN, PTPRN2, PTPRT, PTPRT-DT, PTPRU, PTPRZ1, PTRH1,
PTTG1, PUM1, PUM3, PUS10, PVT1, PWWP2A, PWWP3A, PXDC1, PXMP4, PXN-AS1, PYCARD, PYCR2, PYCR3, PYDC1, PYGO1, PYGO2, PYURF, PYY, QARS1, QPCT, QRICH1, QRICH2, QRSL1, R3HCC1L, R3HDM1,
RAB11A, RAB11B, RAB11B-AS1, RAB11FIP1, RAB11FIP3, RAB11FIP4, RAB12, RAB15, RAB18, RAB1A, RAB1B, RAB28, RAB2A, RAB2B, RAB30, RAB30-DT, RAB31, RAB37, RAB39A, RAB3A, RAB3D, RAB40B, RAB40C, RAB4B, RAB5B,
RAB5C, RAB5IF, RAB6A, RAB6B, RAB6C-AS1, RAB8A, RAB8B, RABAC1, RABEPK, RABGEF1, RABGGTB, RABIF, RABL2A, RABL6, RACGAP1, RACK1, RAD1, RAD17, RAD50, RAD51AP2, RAD51B, RAD52, RAD54L, RAD9A, RAD9B,
RADIL, RAF1, RALA, RALB, RALGAPA2, RALGDS, RALGPS1, RALY, RALYL, RAMACL, RANBP10, RANBP2, RANGAP1, RAP1GAP2, RAP1GDS1, RAP2A, RAP2B, RAP2C, RAP2C-AS1, RAP2CP1, RAPGEFL1, RARA, RARRES1, RARRES2, RARS1,
RARS2, RASA1, RASAL3, RASGEF1A, RASGRF1, RASGRF2, RASGRP2, RASIP1, RASL10A, RASL12, RASSF10, RASSF7, RAVER1, RB1, RB1-DT, RB1CC1, RBBP4, RBBP5, RBBP6, RBBP8, RBCK1, RBFOX3, RBL2, RBM10, RBM14,
RBM14-RBM4, RBM15, RBM15-AS1, RBM19, RBM23, RBM25, RBM26, RBM26-AS1, RBM27, RBM27-POU4F3, RBM28, RBM3, RBM33, RBM33-DT, RBM34, RBM39, RBM4, RBM41, RBM42, RBM44, RBM47-AS1, RBM48, RBM6, RBM8A, RBP1,
RBPMS, RC3H1, RC3H1-DT, RCAN1, RCC1, RCC2, RCC2-AS1, RCCD1, RCE1, RCL1, RCSD1, RDH10, RDH13, RDH14, RECQL, RECQL4, RECQL5, REDIC1, REEP6, REL, REL-DT, RELCH, RELN, RELT, REN,
REPIN1-AS1, RERE, RESP18, RET, RETREG2, REV3L, REXO1, REXO4, REXO5, RF02164, RFC1, RFPL4B, RFT1, RFWD3, RFX1, RFX2, RFX4, RGCC, RGL2, RGMB, RGMB-AS1, RGS22, RGS5, RGS6, RGS9BP,
RHAG, RHBDD3, RHBDF1, RHBDL1, RHBDL3, RHCE, RHEB, RHOB, RHOBTB2, RHOBTB3, RHOF, RHOT2, RHPN1, RHPN1-AS1, RHPN2, RIBC1, RIC1, RIC3, RIC3-DT, RIC8B, RIDA, RIIAD1, RILP, RIMOC1, RIMS1,
RIMS2, RING1, RINT1, RIPK2, RIPOR1, RIPOR2, RIPOR3, RIPPLY2, RITA1, RLF, RLIG1, RMC1, RMDN3, RMI1, RMI2, RMND1, RMND5A, RMND5B, RMP64, RN7SKP175, RN7SKP192, RN7SL160P, RN7SL521P, RN7SL525P, RN7SL832P,
RNA5-8SP2, RNA5-8SP5, RNA5S12, RNA5S6, RNA5S9, RNA5SP146, RNA5SP21, RNA5SP324, RNA5SP378, RNA5SP493, RNASEH2C, RNASEK, RNASEK-C17orf49, RND1, RNF10, RNF103, RNF103-CHMP3, RNF115, RNF13, RNF157-AS1, RNF181, RNF19B, RNF207, RNF208, RNF212,
RNF213-AS1, RNF215, RNF217, RNF220, RNF26, RNF31, RNF32, RNF34, RNF4, RNF5, RNF6, RNF7, RNFT1, RNFT1-DT, RNFT2, RNH1, RNMT, RNPEPL1, RNPS1, RNU1-1, RNU1-108P, RNU1-151P, RNU1-67P, RNU11, RNU2-17P,
RNU2-63P, RNU4-2, RNU4-46P, RNU4ATAC, RNU5A-1, RNU5B-1, RNU5E-1, RNU5F-2P, RNU6-1, RNU6-1008P, RNU6-1062P, RNU6-1107P, RNU6-169P, RNU6-664P, RNU6-781P, RNU6-813P, RNU6-841P, RNU6-92P, RNU6ATAC, RNU7-27P, RNVU1-18, RNVU1-2, RNVU1-21, RNVU1-23, RNVU1-26,
RNVU1-27, RNVU1-28, RNVU1-2A, RNVU1-3, RNVU1-31, RNVU1-4, RNVU1-7, RNY3P11, RO60, ROBO1, ROGDI, ROPN1L, RORA-AS1, RP2, RPA1, RPA3, RPAIN, RPAP1, RPAP2, RPF1, RPF2, RPH3A, RPIA, RPL10, RPL10A,
RPL10AP6, RPL10L, RPL11, RPL12, RPL13, RPL13A, RPL13P5, RPL14, RPL15, RPL17, RPL17-C18orf32, RPL17P41, RPL18, RPL18A, RPL19, RPL21, RPL22, RPL23, RPL23A, RPL23AP7, RPL23AP79, RPL26, RPL27, RPL27A, RPL28,
RPL29, RPL3, RPL31, RPL32, RPL34, RPL34-DT, RPL35, RPL36, RPL36A, RPL36A-HNRNPH2, RPL36AL, RPL36P12, RPL37, RPL37A, RPL37A-DT, RPL38, RPL39, RPL4, RPL41, RPL5, RPL6, RPL7, RPL7A, RPL7AP8, RPL7P30,
RPL8, RPL8P4, RPLP0, RPLP1, RPN1, RPN2, RPP14, RPP25L, RPP30, RPP40, RPRD1A, RPRD1B, RPS10, RPS10-NUDT3, RPS12, RPS13, RPS14, RPS15, RPS15A, RPS15AP37, RPS15P7, RPS16, RPS17, RPS18, RPS19,
RPS2, RPS20, RPS23, RPS24, RPS25, RPS26, RPS27L, RPS28, RPS2P1, RPS2P31, RPS2P6, RPS3, RPS3A, RPS4X, RPS4XP16, RPS5, RPS6KA2, RPS6KA4, RPS6KA5, RPS6KB2, RPS6KC1, RPS7, RPS9, RPSA, RPTOR,
RPUSD3, RRAGC, RRAGC-DT, RRAS, RRBP1, RREB1, RRM1, RRM2, RRN3, RRP1B, RRP7A, RRP9, RSBN1, RSBN1L, RSPH1, RSPH1-DT, RSPH6A, RSPH9, RSPO2, RSPRY1, RSRC2, RSRP1, RTEL1, RTEL1-TNFRSF6B, RTF2,
RTKN, RTL10, RTL8A, RTN1, RTN4IP1, RTRAF, RTTN, RUBCN, RUMY1, RUMY2, RUNDC3B, RUNX1T1, RUSC2, RUSF1, RUSF1-DT, RUVBL1, RUVBL2, RWDD1, RWDD4, RXFP3, RYR1, RYR2, RYR3, RYR3-DT, S100A1,
S100A11, S100A12, S100A13, S100A16, S100A2, S100PBP, SAC3D1, SACK1A, SACK1D, SACK1F, SAFB2, SALL1, SALL3, SALL4, SAMD4A, SAMD4B, SAMD5, SAMM50, SAMSN1, SAMTOR, SAP130, SAP25, SAP30BP, SAP30L, SAP30L-AS1,
SAPCD2P2, SAR1A, SAR1B, SARAF, SARNP, SARS2, SART1, SASH1, SAT1, SAT1-DT, SATB1, SAV1, SAXO6, SBK2, SBNO1, SBNO1-AS1, SBNO2, SCAF1, SCAF4, SCAI, SCAMP3, SCAMP4, SCAND3, SCARF2, SCARNA16,
SCARNA2, SCFD1, SCFD2, SCG3, SCGB3A1, SCMH1, SCN4B, SCN8A, SCNN1A, SCNN1B, SCNN1D, SCO1, SCOC, SCRIB, SCUBE2, SCUBE3, SCX, SCYL3, SDAD1, SDC4, SDCBP2-AS1, SDCCAG8, SDE2, SDF2, SDF2L1,
SDF4, SDHAF1, SDHAF3, SDHAP2, SDHD, SDK2, SEC11A, SEC11C, SEC13, SEC14L1, SEC14L2, SEC16A, SEC1P, SEC22A, SEC22B, SEC23B, SEC31A, SEC31B, SEC61A1, SECISBP2, SECISBP2L, SEH1L, SEL1L, SEL1L3, SELENOH,
SELENOI, SELENOK, SELENOO, SELENOP, SELENOT, SELENOW, SEMA3B, SEMA3C, SEMA4C, SEMA4D, SEMA4F, SEMA5B, SEMA6A, SEMA6A-AS1, SEMA6C, SEMA7A, SENP5, SENP7, SEPHS1P6, SEPTIN1, SEPTIN11, SEPTIN5, SEPTIN6, SEPTIN7P13, SEPTIN7P2,
SEPTIN7P6, SEPTIN7P9, SEPTIN9, SERBP1, SERHL, SERINC5, SERP1, SERP2, SERPINA1, SERPINB1, SERPINB9, SERPINF1, SERPINH1, SERPINI1, SERTAD1, SERTAD2, SERTAD3, SERTAD3-AS1, SERTM1, SESN1, SESN2, SESN3, SETD1A, SETD3, SETD5,
SETDB1, SETDB2, SETMAR, SETX, SF1, SF3A1, SF3A2, SF3A3, SF3B4, SF3B5, SF3B6, SFN, SFPQ, SFRP1, SFRP5, SFT2D1, SFT2D3, SFTA2, SFTA3, SFTPB, SFTPD, SFXN3, SFXN5, SGCE, SGF29,
SGIP1, SGO1, SGO2, SGPP2, SGSH, SGSM2, SGSM3, SGTA, SH2B1, SH2B3, SH2D3A, SH2D6, SH3BP5L, SH3PXD2A, SH3RF3, SHARPIN, SHC1, SHC4, SHE, SHH, SHISA2, SHISA6, SHISA9, SHISAL2A, SHKBP1,
SHLD1, SHOC2, SHOX2, SHROOM1, SIGIRR, SIGLEC15, SIGMAR1, SIK3, SIL1, SIM1, SIN3A, SIN3B, SIPA1, SIPA1L3, SIRT1, SIRT2, SIRT4, SIRT6, SIRT7, SIVA1, SIX1, SIX3-AS1, SIX5, SKA2, SKAP1,
SKAP2, SKIC2, SKP1, SKP2, SLAIN2, SLBP, SLC10A3, SLC11A2, SLC12A2, SLC12A2-DT, SLC12A4, SLC12A5, SLC12A7, SLC15A4, SLC16A3, SLC18A2, SLC19A1, SLC19A2, SLC19A3, SLC1A5, SLC1A6, SLC20A1, SLC20A2, SLC22A31, SLC22A4,
SLC24A1, SLC24A3, SLC24A4, SLC25A10, SLC25A16, SLC25A19, SLC25A24, SLC25A25, SLC25A28, SLC25A3, SLC25A33, SLC25A35, SLC25A36, SLC25A37, SLC25A3P1, SLC25A42, SLC25A44, SLC25A45, SLC26A2, SLC26A8, SLC27A5, SLC27A6, SLC28A2-AS1, SLC2A1, SLC2A1-DT,
SLC2A3, SLC2A4RG, SLC2A5, SLC2A8, SLC2A9, SLC30A3, SLC30A6, SLC30A6-DT, SLC30A8, SLC31A1, SLC32A1, SLC33A1, SLC33A2, SLC34A2, SLC35A1, SLC35A3, SLC35B1, SLC35B4, SLC35D3, SLC35E1, SLC35E2B, SLC35F1, SLC35F2, SLC35F4, SLC35F5,
SLC35G2, SLC38A1, SLC38A10, SLC38A2, SLC38A4, SLC38A7, SLC38A9, SLC39A1, SLC39A10, SLC39A3, SLC39A4, SLC39A9, SLC3A2, SLC40A1, SLC43A3, SLC44A2, SLC45A4, SLC45A4-AS1, SLC46A3, SLC49A3, SLC4A10, SLC4A2, SLC4A7, SLC52A2, SLC5A2,
SLC5A6, SLC60A1, SLC66A1LP, SLC66A2, SLC67A2, SLC68A1, SLC6A12, SLC6A12-AS1, SLC6A17, SLC6A3, SLC6A6, SLC6A7, SLC6A8, SLC71A2, SLC75A1, SLC7A10, SLC7A4, SLC8A2, SLC9A1, SLC9A3, SLC9A3-OT1, SLC9A5, SLC9A7P1, SLC9B1, SLCO5A1,
SLCO5A1-AS1, SLCO6A1, SLF2, SLIRP, SLIT2, SLIT3, SLMAP, SLTM, SLU7, SLX4IP, SLX9, SMAD2, SMAD3, SMAD4, SMAD6, SMARCA2, SMARCA4, SMARCAL1, SMARCC1, SMARCD2, SMC1A, SMC2, SMC3, SMCHD1, SMG1,
SMG1P1, SMG6, SMG7, SMG7-AS1, SMIM10L1, SMIM12, SMIM13, SMIM30, SMIM43, SMIM7, SMO, SMOC1, SMOX, SMPD3, SMPD4, SMUG1, SMYD3, SMYD4, SNAI1, SNAI3-AS1, SNAP29, SNAP47, SNAPC3, SNAPIN, SNCAIP-AS3,
SNCB, SNHG1, SNHG10, SNHG11, SNHG12, SNHG15, SNHG16, SNHG17, SNHG19, SNHG20, SNHG25, SNHG28, SNHG29, SNHG3, SNHG32, SNHG5, SNHG7, SNHG8, SNORA13, SNORA16A, SNORA21, SNORA24, SNORA24B, SNORA26, SNORA50C,
SNORA57, SNORA78, SNORD101, SNORD104, SNORD12C, SNORD13, SNORD15A, SNORD25, SNORD26, SNORD27, SNORD37, SNORD42B, SNORD43, SNORD45C, SNORD48, SNORD54, SNORD58B, SNORD60, SNORD84, SNORD95, SNPH, SNRNP200, SNRNP25, SNRNP27, SNRNP40,
SNRNP48, SNRNP70, SNRPA, SNRPA1, SNRPA1-DT, SNRPB, SNRPB2, SNRPD1, SNRPD3, SNRPF, SNRPF-DT, SNTB1, SNTG1, SNX1, SNX10, SNX10-AS1, SNX11, SNX12, SNX13, SNX16, SNX17, SNX27, SNX29, SNX31, SNX32,
SNX5, SNX8, SOBP, SOCS1, SOCS4, SOCS5, SOD1, SOD2, SON, SORBS3, SORCS1, SORCS3, SORD, SORT1, SOS1, SOX10, SOX30, SOX6, SOX7, SOX8, SP1, SP2, SP3, SP4, SP9,
SPACA1, SPACA6, SPAG16, SPAG6, SPAG7, SPAG8, SPAG9, SPAST, SPATA17, SPATA20, SPATA22, SPATA2L, SPATA32, SPATA6L, SPATC1L, SPC24, SPC25, SPCS2, SPDYA, SPDYC, SPEG, SPESP1, SPG21, SPHK2, SPI1,
SPIDR, SPINK4, SPINT2, SPIRE2, SPNS1, SPO11, SPOCD1, SPOCK1, SPON1, SPON2, SPOUT1, SPPL2A, SPRING1, SPRYD3, SPRYD4, SPSB3, SPSB4, SPTAN1, SPTBN4, SPTLC1, SPTLC2, SPTY2D1, SQSTM1, SRBD1, SRC,
SRCIN1, SRD5A3-AS1, SREK1IP1, SRFBP1, SRGAP2, SRGAP2C, SRGAP3, SRGAP3-AS3, SRI, SRM, SRP14, SRP14-DT, SRP68, SRP9, SRPK2, SRPK3, SRPRA, SRPRB, SRR, SRRD, SRRM1, SRRM2, SRRM3, SRRT, SRSF1,
SRSF10, SRSF11, SRSF12, SRSF2, SRSF3, SRSF5, SRSF6, SRSF7, SRSF8, SRSF8CP, SS18, SS18L1, SSBL5P, SSBP1, SSBP2, SSBP3, SSBP4, SSH3, SSNA1, SSR1, SSR2, SSR3, SSR4, SSR4P1, SSRP1,
SSTR5, SSTR5-AS1, SSU72, SSU72-AS1, SSX1, SSX2IP, ST14, ST20, ST20-MTHFS, ST3GAL2, ST3GAL3, ST6GAL2, ST6GALNAC4, ST8SIA5-DT, STAG3, STAG3L3, STAG3L4, STAG3L5P, STAP2, STARD10, STARD3NL, STARD4, STARD5, STARD7, STAT1,
STAT2, STAT3, STAU1, STAU2-AS1, STEAP2-AS1, STEEP1, STIL, STIP1, STK11, STK11IP, STK17A, STK17B, STK25, STK26, STK31, STK33, STK35, STK4, STK4-DT, STK40, STMN1, STMN3, STMP1, STN1, STOM,
STON1-GTF2A1L, STPG1, STRADB, STRAP, STRIP1, STRIP2, STRN, STT3A, STT3A-AS1, STT3B, STUM, STX10, STX16, STX16-NPEPL1, STX18, STX18-AS1, STX1A, STX3, STX4, STX5-DT, STXBP2, STXBP3, STXBP5-AS1, STXBP5L, STYXL1,
SUB1, SUCLG1, SUCO, SUGCT, SUGT1P3, SULF2, SULT1A1, SUMO2, SUMO3, SUN1, SUN2, SUPT20H, SUPT3H, SUPT4H1, SUPT5H, SUPT6H, SURF1, SURF2, SV2B, SVBP, SVIP, SWSAP1, SWT1, SYAP1, SYCE1L,
SYCN, SYCP2, SYCP3, SYF2, SYMPK, SYN1, SYN3, SYNCRIP, SYNE4, SYNGAP1, SYNGR3, SYNJ2, SYNRG, SYPL1, SYPL2, SYT14, SYT16, SYT2, SYT5, SYT6, SYT8, SYTL1, SYTL5, SYVN1, SZT2,
TAB3, TAC1, TACC1, TACC2, TACO1, TADA1, TADA2B, TADA3, TAF1, TAF11, TAF12, TAF15, TAF1C, TAF2, TAF3, TAF4, TAF5, TAF8, TAF9, TAFA2, TAFA4, TAFA5, TAFAZZIN, TAGLN2, TAL1,
TANC1, TANGO2, TANK, TAOK3, TARBP2, TARDBP, TARS2, TASOR, TASOR2, TASP1, TATDN1, TATDN3, TAX1BP1, TAX1BP3, TBC1D1, TBC1D10B, TBC1D13, TBC1D17, TBC1D19, TBC1D22A, TBC1D22B, TBC1D30, TBC1D31, TBC1D32, TBC1D3P1,
TBC1D5, TBCB, TBCC, TBCCD1, TBCD, TBKBP1, TBL1X, TBL3, TBP, TBPL2, TBR1, TBX1, TBX15, TBX18, TBX2, TBX20, TBXT, TCAF1, TCAM1P, TCEA2, TCEANC2, TCERG1, TCERG1L, TCF19, TCF25,
TCF3, TCF4, TCF7, TCIRG1, TCOF1, TCP1, TCP11, TCP11L2, TCTN2, TCTN3, TDH, TDH-AS1, TDP1, TDRD10, TDRD12, TDRD9, TDRKH, TDRKH-AS1, TEAD1, TECPR1, TECPR2, TECR, TEDC1, TEFM, TELO2,
Telomerase-vert, TENM3, TENM4, TENT4A, TENT5A, TEP1, TEPSIN, TERB1, TERB2, TERC, TERF2, TERT, TESK2, TESMIN, TET3, TEX2, TEX22, TEX28, TEX30, TEX56P, TFAP2A, TFAP2C, TFCP2, TFDP2, TFDP3,
TFEB, TFF1, TFIP11, TFIP11-DT, TFPT, TFR2, TFRC, TGFBI, TGFBR3L, TGIF1, TGILR, TGS1, TH, TH2LCRR, THADA, THAP1, THAP11, THAP2, THAP3, THAP4, THAP5, THAP7, THAP7-AS1, THAP8, THAP9,
THAP9-AS1, THBS1, THBS3-AS1, THBS4, THEM4, THNSL2, THOC1, THOC5, THOC6, THRAP3, THRB, THSD4, THTPA, THUMPD3, THUMPD3-AS1, THYN1, TIAL1, TIAM1, TIAM1-AS1, TICAM2, TICRR, TIGAR, TIGD1, TIGD3, TIGD5,
TIGD6, TIGD7, TIMM13, TIMM17A, TIMM17B, TIMM21, TIMM22, TIMM23, TIMM23B, TIMM29, TIMM50, TIMM8B, TIMMDC1, TINF2, TIPARP, TIPE1, TIPIN, TJP1, TJP2, TJP3, TK1, TKFC, TKTL1, TLE1, TLE1-DT,
TLE3, TLE4, TLE6, TLN1, TLX2, TM2D2, TM2D3, TM6SF1, TM6SF2, TM7SF2, TM9SF1, TM9SF4, TMA16, TMA7, TMBIM1, TMBIM6, TMC4, TMC6, TMCC3, TMCO1, TMED2, TMED9, TMEFF2, TMEM101, TMEM102,
TMEM105, TMEM109, TMEM11, TMEM11-DT, TMEM115, TMEM120A, TMEM127, TMEM128, TMEM130, TMEM131, TMEM132A, TMEM132C, TMEM132D, TMEM134, TMEM138, TMEM147, TMEM147-AS1, TMEM151A, TMEM160, TMEM161A, TMEM167A, TMEM168, TMEM171, TMEM176A, TMEM176B,
TMEM178B, TMEM179, TMEM179B, TMEM18, TMEM182, TMEM183A, TMEM183BP, TMEM184A, TMEM191A, TMEM198B, TMEM203, TMEM205, TMEM208, TMEM209, TMEM214, TMEM215, TMEM217, TMEM218, TMEM220, TMEM220-AS1, TMEM222, TMEM225B, TMEM235, TMEM240, TMEM245,
TMEM25, TMEM256, TMEM258, TMEM259, TMEM260, TMEM267, TMEM271, TMEM35B, TMEM38A, TMEM39A, TMEM39B, TMEM41A, TMEM43, TMEM45A, TMEM50A, TMEM50B, TMEM53, TMEM59, TMEM60, TMEM64, TMEM68, TMEM69, TMEM70, TMEM8B, TMEM91,
TMEM94, TMEM97, TMEM98, TMEM9B, TMPO, TMPOP2, TMPRSS13, TMSB10, TMSB4X, TMTC3, TMTC4, TMX2, TMX2-CTNND1, TMX4, TNFAIP1, TNFAIP2, TNFRSF12A, TNFRSF13C, TNFRSF18, TNFRSF1B, TNFSF12, TNFSF12-TNFSF13, TNFSF9, TNIP1, TNK1,
TNKS, TNPO1, TNPO2, TNPO3, TNRC18, TNRC6A, TNRC6B, TNRC6C, TNS1, TOB1, TOB1-AS1, TOE1, TOM1L2, TOMM22, TOMM40, TOMM40L, TOMM40P4, TOMM5, TOMM6, TOP1MT, TOP2A, TOP2B, TOP3B, TOR1A, TOR1AIP1,
TOR1AIP2, TOR1B, TOR2A, TOX-DT, TOX2, TOX4, TP53, TP53BP2, TP53I13, TP53TG1, TPBG, TPBGL, TPCN1, TPD52L2, TPGS1, TPI1, TPI1P2, TPM4, TPP2, TPR, TPRA1, TPRG1, TPRG1L, TPRKB, TPRN,
TPST2, TPT1, TPTE, TPTEP1, TPX2, TRA2B, TRABD-AS1, TRADD, TRAF2, TRAF3, TRAF3IP2-AS1, TRAF7, TRAFD1, TRAJ23, TRAK2, TRANK1, TRAPPC10, TRAPPC11, TRAPPC12, TRAPPC14, TRAPPC3, TRAPPC4, TRAPPC6A, TRAPPC6B, TRAPPC8,
TRAPPC9, TRCR1, TRDMT1, TREX1, TREX2, TRIAP1, TRIB1, TRIB2, TRIL, TRIM13, TRIM14, TRIM24, TRIM27, TRIM28, TRIM3, TRIM35, TRIM36, TRIM45, TRIM46, TRIM47, TRIM50, TRIM56, TRIM59, TRIM59-IFT80, TRIM68,
TRIM9, TRIO, TRIOBP, TRIP10, TRIP11, TRIP4, TRIR, TRIT1, TRMT1, TRMT10A, TRMT1L, TRMT44, TRMT6, TRMT61B, TRMU, TRNAU1AP, TROAP, TRPC3, TRPM2, TRPM4, TRPS1, TRPV3, TRUB1, TSACC, TSC1,
TSC2, TSC22D1, TSC22D1-AS1, TSC22D2, TSEN15, TSEN54, TSG101, TSGA10, TSLIG1, TSLIG3B, TSLIG3C, TSN, TSNARE1, TSNAX, TSNAX-DISC1, TSNAX-DT, TSNAXIP1, TSPAN1, TSPAN10, TSPAN15, TSPAN18, TSPAN3, TSPAN31, TSPAN4, TSPAN9,
TSPOAP1, TSPOAP1-AS1, TSPYL2, TSR1, TSR2, TSR3, TSSC4, TSSK3, TSSK6, TTBK1, TTBK2, TTC1, TTC13, TTC14, TTC14-DT, TTC16, TTC21A, TTC21B, TTC23, TTC23L, TTC23L-AS1, TTC31, TTC32, TTC33, TTC36-AS1,
TTC39A-AS1, TTC41P, TTC6, TTC9C, TTF2, TTI1, TTI2, TTK, TTLL1, TTLL11, TTLL5, TTLL7, TTLL9, TTYH2, TTYH3, TUB, TUBA1A, TUBA1B, TUBA1C, TUBA3FP, TUBA8, TUBB, TUBB4B, TUBB8, TUBGCP3,
TUBGCP5, TUBGCP6, TUFM, TUFT1, TULP3, TUNAR, TUSC2, TUT1, TUT4, TUT7, TVP23A, TVP23B, TXNDC11, TXNDC15, TXNDC16, TXNDC17, TXNDC9, TXNIP, TXNL4A, TXNL4B, TYK2, TYMP, TYW1, TYW1B, TYW5,
TZMP1, U2AF1L4, U2AF2, U2SURP, UACA, UAP1, UBA1, UBA2, UBA3, UBA52, UBAC1, UBALD2, UBAP1, UBASH3A, UBB, UBC, UBE2A, UBE2B, UBE2C, UBE2D1, UBE2E1, UBE2F, UBE2F-SCLY, UBE2I, UBE2J2,
UBE2O, UBE2Q1, UBE2R2, UBE2S, UBE2T, UBE2V2, UBE2Z, UBE3A, UBE3B, UBFD1, UBIAD1, UBL7, UBL7-DT, UBN1, UBOX5, UBP1, UBQLN1, UBQLN1-AS1, UBQLN4, UBR2, UBR3, UBR4, UBR5, UBXN11, UBXN2B,
UBXN4, UBXN6, UBXN8, UCHL1, UCHL1-DT, UCHL3, UCHL5, UCK1, UCKL1, UCP2, UFD1, UFD1-AS1, UFL1, UFSP2, UGDH, UGDH-AS1, UGP2, UHRF1, UHRF2, UICLM, UIMC1, ULK1, ULK2, ULK4, UMAD1,
UMPS, UNC13A, UNC45A, UNC50, UNC5A, UNC5D, UNC80, UNCX, UNG, UNK, UPF1, UPRT, UQCC1, UQCC4, UQCC6, UQCRC2, UQCRFS1-DT, UQCRH, UQCRQ, URB1, UROD, UROS, USF1, USF3, USP1,
USP14, USP15, USP20, USP22, USP3, USP30, USP31, USP34, USP34-DT, USP35, USP36, USP38, USP38-DT, USP39, USP4, USP40, USP42, USP43, USP44, USP45, USP48, USP49, USP5, USP53, USP54,
USP6, USP6NL, USP8, USPL1, UTF1, UTP11, UTP18, UTP25, UTP3, UTP4, UTRN, UVRAG, UVSSA, UXT, VAC14, VAMP1, VAMP4, VAMP5, VAMP7, VANGL2, VAPA, VAPB, VARS1, VARS2, VASH1,
VASH2, VASN, VASP, Vault-3, VAV3, VBP1, VCF1, VCL, VCP, VCPIP1, VCPKMT, VDR, VEGFA, VENTX, VEPH1, VEZF1, VEZT, VILL, VIM, VIPAS39, VIPR2, VIRMA, VIRMA-DT, VMA12, VMA22,
VMAC, VMP1, VN1R28P, VN1R38P, VPS16, VPS25, VPS26B, VPS28, VPS29, VPS33A, VPS35, VPS35L, VPS37A, VPS37B, VPS37C, VPS45, VPS4B, VPS50, VPS51, VPS52, VPS72, VPS9D1, VPS9D1-AS1, VRK1, VRK3,
VSIG10, VSTM2B, VSTM2B-DT, VSX1, VTI1B, VTRNA2-1, VWA1, VWA7, VWC2, VWCE, WAPL, WAPL-DT, WARS1, WASF1, WASF2, WASF3, WASHC2A, WASHC4, WASL, WASL-DT, WBP1, WBP11, WBP2, WBP4, WDCP,
WDHD1, WDPCP, WDR1, WDR11, WDR11-DT, WDR17, WDR18, WDR24, WDR25, WDR27, WDR31, WDR36, WDR37, WDR45, WDR45B, WDR46, WDR47, WDR48, WDR53, WDR55, WDR59, WDR5B, WDR5B-DT, WDR6, WDR62,
WDR70, WDR72, WDR75, WDR81, WDR82, WDR86, WDR86-AS1, WDR87, WDR87BP, WDR88, WDR89, WDR90, WDR97, WDTC1, WEE1, WEE2-AS1, WFDC3, WFS1, WHAMM, WHSC1L2P, WIF1, WIPI1, WIZ, WNK1, WNK2,
WNK3, WNK4, WNT1, WNT10A, WNT10B, WNT2, WNT9B, WRAP53, WRAP73, WRN, WRNIP1, WSB1, WSB2, WT1-AS, WTAP, WTIP, WWC1, WWTR1, WWTR1-AS1, XAB2, XBP1, XIST, XKR4, XKR6, XKR9,
XPO1, XPOT, XRCC1, XRCC3, XRCC4, XRN1, XRN2, XRRA1, XTBD1, YAE1, YAE1-DT, YARS1, YBEY, YBX1, YBX1P4, YBX2, YIF1A, YIF1B, YIPF2, YIPF3, YIPF4, YIPF6, YJEFN3, YJU2, YJU2B,
YKT6, YPEL1, YPEL2, YPEL4, YTHDC1, YTHDF3, YWHAB, YWHAE, YWHAG, YWHAQ, YWHAZ, YY1, YY1AP1, Y_RNA, Z93930.2, Z93930.3, Z97192.3, Z98752.4, Z99572.1, ZAP70, ZBBX, ZBED1, ZBED6, ZBED8, ZBED8L,
ZBTB1, ZBTB11, ZBTB17, ZBTB18, ZBTB20, ZBTB20-AS1, ZBTB21, ZBTB25, ZBTB26, ZBTB3, ZBTB32, ZBTB34, ZBTB35, ZBTB37, ZBTB4, ZBTB40, ZBTB45, ZBTB46, ZBTB47, ZBTB5, ZBTB7A, ZBTB7B, ZBTB8B, ZBTB9, ZC2HC1A,
ZC2HC1C, ZC3H10, ZC3H11A, ZC3H12A, ZC3H12D, ZC3H18, ZC3H3, ZC3H4, ZC3H6, ZC3H7A, ZC3HAV1, ZC3HC1, ZCCHC14, ZCCHC17, ZCCHC4, ZCCHC8, ZCCHC9, ZCRB1, ZCWPW1, ZCWPW2, ZDHHC12, ZDHHC16, ZDHHC2, ZDHHC24, ZDHHC4,
ZDHHC5, ZDHHC7, ZDHHC9, ZEB1, ZEB1-AS1, ZEB2, ZFAND1, ZFAND2A, ZFAND2A-DT, ZFAND3, ZFAND3-DT, ZFAND5, ZFAND6, ZFAS1, ZFC3H1, ZFHX3-AS1, ZFHX4, ZFP1, ZFP14, ZFP28, ZFP28-DT, ZFP30, ZFP36, ZFP36L2, ZFP41,
ZFP57, ZFP82, ZFP90, ZFPL1, ZFPM2, ZFR2, ZFTA, ZFTRAF1, ZFYVE1, ZFYVE19, ZFYVE21, ZFYVE27, ZFYVE28, ZGRF1, ZHX2, ZIC1, ZIC2, ZIC5, ZKSCAN1, ZKSCAN2, ZKSCAN4, ZKSCAN5, ZKSCAN7, ZKSCAN8, ZMAT2,
ZMIZ1, ZMPSTE24, ZMYM2, ZMYM5, ZMYND11, ZMYND8, ZNF10, ZNF100, ZNF101, ZNF107, ZNF114, ZNF121, ZNF132, ZNF133, ZNF134, ZNF138, ZNF140, ZNF141, ZNF142, ZNF143, ZNF143-AS1, ZNF148, ZNF165, ZNF169, ZNF17,
ZNF174, ZNF175, ZNF18, ZNF180, ZNF189, ZNF19, ZNF195, ZNF2, ZNF200, ZNF205, ZNF211, ZNF213, ZNF213-AS1, ZNF217, ZNF219, ZNF221, ZNF224, ZNF225, ZNF225-AS1, ZNF226, ZNF227, ZNF229, ZNF23, ZNF230, ZNF230-DT,
ZNF232, ZNF232-AS1, ZNF235, ZNF236-DT, ZNF239, ZNF248, ZNF25, ZNF25-DT, ZNF250, ZNF251, ZNF253, ZNF254, ZNF26, ZNF260, ZNF267, ZNF268, ZNF271P, ZNF273, ZNF277, ZNF280B, ZNF280D, ZNF281, ZNF282, ZNF296, ZNF3,
ZNF30, ZNF300, ZNF300P1, ZNF304, ZNF317, ZNF32, ZNF324, ZNF324B, ZNF326, ZNF331, ZNF333, ZNF337, ZNF34, ZNF341-AS1, ZNF343, ZNF350, ZNF354B, ZNF362, ZNF367, ZNF37A, ZNF37BP, ZNF382, ZNF383, ZNF384, ZNF385D,
ZNF391, ZNF394, ZNF398, ZNF410, ZNF416, ZNF417, ZNF418, ZNF419, ZNF425, ZNF43, ZNF430, ZNF431, ZNF436, ZNF436-AS1, ZNF44, ZNF440, ZNF441, ZNF443, ZNF444, ZNF449, ZNF45, ZNF451, ZNF460, ZNF460-AS1, ZNF462,
ZNF48, ZNF483, ZNF487, ZNF493, ZNF497, ZNF500, ZNF507, ZNF513, ZNF514, ZNF519, ZNF524, ZNF526, ZNF527, ZNF529, ZNF529-AS1, ZNF540, ZNF542P, ZNF543, ZNF548, ZNF550, ZNF551, ZNF552, ZNF554, ZNF555, ZNF557,
ZNF558, ZNF564, ZNF566, ZNF566-AS1, ZNF567, ZNF569, ZNF56P, ZNF57, ZNF570, ZNF571, ZNF573, ZNF574, ZNF579, ZNF580, ZNF581, ZNF582, ZNF582-DT, ZNF584, ZNF585B, ZNF586, ZNF587, ZNF587B, ZNF589, ZNF593, ZNF595,
ZNF596, ZNF598, ZNF605, ZNF606, ZNF606-AS1, ZNF609, ZNF614, ZNF622, ZNF623, ZNF626, ZNF627, ZNF628, ZNF629, ZNF646, ZNF649, ZNF653, ZNF654, ZNF655, ZNF66, ZNF667, ZNF667-AS1, ZNF668, ZNF669, ZNF672, ZNF675,
ZNF677, ZNF678, ZNF680, ZNF681, ZNF687, ZNF687-AS1, ZNF688, ZNF689, ZNF691, ZNF691-DT, ZNF695, ZNF696, ZNF697, ZNF70, ZNF700, ZNF703, ZNF706, ZNF710, ZNF714, ZNF718, ZNF721, ZNF724, ZNF726, ZNF736, ZNF737,
ZNF738, ZNF740, ZNF747, ZNF747-DT, ZNF749, ZNF750, ZNF75A, ZNF75D, ZNF764, ZNF767P, ZNF768, ZNF77, ZNF770, ZNF771, ZNF772, ZNF773, ZNF774, ZNF775, ZNF776, ZNF781, ZNF784, ZNF785, ZNF786, ZNF787, ZNF789,
ZNF790-AS1, ZNF8, ZNF8-DT, ZNF8-ERVK3-1, ZNF800, ZNF805, ZNF808, ZNF81, ZNF816, ZNF816-ZNF321P, ZNF821, ZNF823, ZNF837, ZNF85, ZNF850, ZNF850-DT, ZNF853, ZNF862, ZNF865, ZNF879, ZNF888, ZNF892, ZNF91, ZNF92, ZNF93,
ZNFX1, ZNHIT2, ZNHIT3, ZNRD2, ZNRF1, ZPBP, ZPBP2, ZRANB2, ZRANB2-DT, ZRANB3, ZSCAN1, ZSCAN12, ZSCAN16-AS1, ZSCAN18, ZSCAN2, ZSCAN20, ZSCAN22, ZSCAN23, ZSCAN25, ZSCAN30, ZSCAN32, ZSCAN5A, ZSCAN5A-AS1, ZSCAN9, ZSWIM1,
ZSWIM3, ZSWIM4, ZSWIM8, ZSWIM9, ZUP1, ZW10, ZWILCH, ZWINT, ZYX, ZZEF1
